Gene set: Caudate_nucleus (part 1 of 2)
Species: Homo sapiens
Database: Enrichr library Jensen TISSUES
Set type: genes or proteins expressed in a tissue or cell type
Resource: http://tissues.jensenlab.org/

Genes (4512):
UBAC1 HEXB ANKRD24 CYP2A7 FARSB ZNF91 SNRPB2 TXN2 MEA1 GLUL ZNF791 LSP1 TSC1 RPP30 ATP1B2 DDIT4 DDX18 SNHG32 DSEL SPRYD3 BTG2 PPHLN1 JTB AMMECR1 RCAN1
ZNF212 MAG MTREX KHDRBS1 PDP1 CCNY UBE2V1 MAPKBP1 ANKRD30B CISD1 SMG5 PTGES3 SORBS3 ITGA5 GLI3 RNF144A PHLPP1 SCAND3 FKBP1C QSOX1 IRS2 TMC6 LMNA ATP5MC3 UBL3
NUDT12 HNRNPA2B1 SLC39A4 OGA CATSPERZ CENPB TMEM254 SCN3B SYNGR3 ZNF230 USP14 ZNRF2 SNRNP25 ZDBF2 DENND2B ABCB9 PTPRM COL11A2 ATOSA SCAMP3 DAPK1 MEPCE ARL8B MTCH2 APEX1
PDCD10 FOLR2 CLUH TMBIM6 ZGRF1 ZNF609 XPNPEP1 SLC37A3 MISO1 PLPP7 YWHAE MRAS PPA2 HSPH1 TMEM43 ZNF687 RYR2 IRF3 CSNK1G2 NPEPL1 DRC4 CYP4F12 RACK1 PNKP R3HDM4
CELF2 CAGE1 TUBG1 AHSA1 BNIP2 DIXDC1 FA2H COG6 RASAL3 FERMT2 NOLC1 SMIM7 POMP AASDHPPT ADGRG1 CASK CXCL14 CD74 DMKN SYNJ2 SEC16A ARPC3 IDH1 CFAP410 FNBP1
C8orf33 XPO6 SACS ZFP57 RAD9A CENPK RPS8 ST6GALNAC2 DPH1 INPP1 GAS7 PPIL4 PCDH9 HSPE1 SND1 YWHAH ZNF521 CFAP97D1 DOHH PA2G4 PIK3C2B SLC4A4 TAGLN3 CKB SIRT2
NISCH ZNF565 FOXJ2 NAT9 IFI6 BRD2 TWF2 ITIH2 PLEKHM2 CASC3 STOX1 PNMA2 CTNNA1 NIBAN2 SLC25A1 DKK3 PPP1R7 ABRACL SNAP91 SLC6A8 RPL34 USP5 OCIAD1 YARS1 MGST2
NDN PHB1 ARK2N CFAP36 KCNK1 AVPI1 RPS19BP1 TJP1 ATP8A2 NMNAT2 SUZ12 TATDN2 ATP6V0C CLCC1 ENTPD6 CNTNAP1 AP3D1 OR5T3 HADHB RNF187 ASS1 MAX SH3GL1 C6orf62 TECR
NT5C2 ADCY3 FAM120A WFS1 TECRL MKRN1 DMXL1 PALM NRDC NDUFC2 SAMD10 RPL18A HNRNPAB TSEN34 ILF3 CACNG3 SEMA4A PMPCB PLPP3 BASP1 TMEM222 FHL1 NDUFB7 ADCY1 C5orf15
NECTIN2 MIB1 ZNF532 ACAP1 ANXA7 MUC3A UFC1 C1orf115 LRRIQ3 VPS51 PNMA8A CACNA1A CCT8 ZBTB44 GOLM1 IDS AP2M1 NFAM1 RPL10A SATL1 PAIP2B CAMKK2 GPS1 TRA2B HLF
SF3B2 RAPGEF3 U2AF2 POM121C DNAJB2 RPL19 ATP2B4 EOMES TARDBP LIPM EPM2AIP1 AKTIP RSAD1 UBA3 SPG7 C16orf78 PCNA ABCA5 WDR17 GLP1R SLC25A14 PDZD4 SH3YL1 CD200 BRD4
RBM38 UGT8 RIC8B CSE1L THRA CFAP20 NCOA1 TMEM163 NIT1 PTPN18 CELF1 IGFBP7 PMP22 HPN ISG15 RNF34 MRPS26 INPP5A MYL12B MAP2K3 UPK3B DELE1 MKRN2 CCDC25 SEMA4B
ATXN2L KIT PSMB7 UBA2 XPC APRT CRTC3 ITGB1BP1 SYT14 PRICKLE4 TARBP1 OCA2 SLC6A1 GDI2 PLTP FTSJ1 SYNJ1 BIRC6 WIPF2 CMPK1 TLCD3B VTI1A S100A13 PTPRA RBM42
MAP2K1 NUDT4 KCNF1 NECAP1 LSM1 RCSD1 NAT10 DYNC1H1 ARRDC1-AS1 NOL4L GYPC GNL3 ARPC1A RARS2 SLCO4C1 FUT9 ARHGEF25 FSCB DEK STAT3 CPE RNASEK-C17orf49 TIMM21 CEP170 POFUT3
NPRL2 ATP6V1G1 OSBPL8 CTDNEP1 ASAP3 XPOT AHI1 PIK3CB TOMM34 KLC1 RPS19 ACLY ABCA2 DYDC1 MYO7B DOCK11 CTSB LGALS1 EI24 RPL38 DNAAF5 PARP10 ISY1 RPS25 PLPPR2
IMPA1 PEG3 MICU2 MUTYH PSMB2 CDK2AP2 NDUFS3 NTRK2 DCTN2 BABAM1 B3GLCT MLXIPL AP1S3 FNTA APOL2 PPP1R3C TRIM37 GABRR2 FGF21 MARCKS UBE2L3 GET1 CASP8 PLPP1 DAZAP2
STK26 ARHGEF9 TSN SEL1L ANXA5 MKNK1 AADAT LSM6 KAT2B SLC25A22 GSN USP34 NPHP3 COTL1 FBXO9 SLC1A4 PDE10A HEMGN EGFL7 ENSA LOC101060037 MYH10 KARS1 RTN1 CLEC3B
MTHFS INTS3 DPM1 DDX59 VPS36 DTX4 NOMO1 ITPRID2 MCFD2 CHST2 CCNL1 KCNAB1 RASEF HORMAD1 ZNF813 PIP4K2A TXNRD1 PGAM4 ERH TSHZ2 NARF AFG2A ZNF76 WASHC3 TRMT61A
CNOT9 ZNF428 SYVN1 COPE GSK3A PLEKHG6 NPTX1 MGAT1 NXF1 GNG4 DCTN1 SHOC2 CHP1 SST VWA1 ENTREP3 FAM8A1 ZNF554 GPAT4 YIPF1 DECR2 ADRM1 CNPY3 ALCAM HERC2
AGR3 WDR47 ARHGAP42 DNAJC25 CGAS ERI1 BLCAP SORL1 PPP1CB YPEL5 FAM3C POC1B SLC35E2B TMEM94 CCDC110 MRPL14 PGAP2 ABI1 RPS6KA1 SHARPIN MAGI2 RAB4BP RPL30 DSCR4 CFAP300
PPP2R5A SEC63 CTNNBL1 TTC19 ABR CCDC8 PNRC1 NUPR1 TMTC1 DGKB UNC13C ZCCHC9 RAB40B CD2BP2 RPL37 POLG STOM ELOB IPO7 ANK2 ZNF574 SUDS3 LEMD3 TM9SF2 TMEM14A
B3GNT4 PJVK PSMD1 ID2 ARL5A EPHX1 FBXW9 TTN FGFR1 SLC26A7 FNBP1L TOB1 NSRP1 TPR GNG5B UBE2A CERCAM CEP85L PRADC1 POLD1 ANKAR PFKM SELENOK C1orf122 IDH2
FDX1 SAA1 MID1IP1 TTYH2 PABPC4 PI4KB PCBP1 AK7 PPP6C BUB3 MYT1L MYD88 LIN28B EIF4E2 B1H0U8 COPS5 GABBR2 KIAA1586 CGGBP1 ARID1A CLDND1 DHCR7 EXOC4 ANGEL1 RABL6
LRRC56 FBXO3 FAM3D IFNK ASAP1 ETV3 ZNF485 DMWD TARS3 FAM89B MYL10 NDEL1 SNRK SERBP1 TRIAP1 TRAPPC14 SEPTIN2 C11orf68 GNG5 PDIA6 ZNF605 FEZ2 DNM1 FBXL3 DKC1
CNPY4 RPA1 IK EHD3 AKT3 CAMKV LYL1 SGIP1 PSMD3 PAQR6 MPHOSPH6 COMMD2 HSPB1 ADO CLIP1 PEG10 MTARC1 ROGDI CACNA2D3 NDUFS6 GSTK1 NME1-NME2 SYT11 COPZ1 RAB2A
CCNH ST13 UAP1 GDE1 DNTTIP1 FBXL7 CHPT1 BLOC1S6 EIF3G CPSF7 SNAPC5 COA4 SCOC FAM222A DDX49 TERF1 CTBP1 COQ5 SRSF4 SREBF2 GADD45GIP1 PARP8 RUSC1 ZNF629 MTUS1
KMT2E SLC4A1AP METTL5 MIDN ORAI3 EIF4B ARCN1 SPOCK2 TBC1D8B MBOAT2 SLC25A47 CA14 ERAP1 SORBS1 METAP1 PBXIP1 SERP2 CTNNB1 CALCOCO1 DHX15 GOLM2 MPV17L2 DGKD ACAA2 SEC13
GON7 PPP1R16B OSBP NUTF2 WIF1 PTCHD3 EIF5 WASF3 DCLK3 PPP1R3B FGFR2 CYB5R3 RARRES2 PRPF6 TGOLN2 PSMA3 TLK1 MAP1LC3B QDPR MRPL41 ERLEC1 SAR1A GANAB NDUFS7 VGF
DAAM2 NACAD BIVM CLEC18C NES FYB1 DPP6 HERPUD1 FMOD KCNS1 PRKAG1 NDUFB10 ELOF1 SARAF POMGNT1 SF3A1 ASL APLP1 PRPF3 TMEM25 NAP1L3 OXCT1 RNF31 PSMC5 FLII
RALYL CXADR DOCK7 SBNO2 CARS1 WDR6 LCLAT1 RNPEPL1 ZNF594 STX10 ATMIN NOP53 NDUFA12 PSMB5 GH2 FOXN3 BACE1 EMC7 UPF3A BCL7B BRMS1L FYN AKR1B1 GLMP TMEM130
VTI1B PPP2R1A FAM153B ARV1 ERBB3 TRAPPC2L MDH1 FAM53C SUGCT PDE8B TBCA EGR1 CCDC62 RPS9 NDUFV1 UBE2V2 PPA1 ATOX1 NAGK TSPYL5 SMARCE1 CA12 ALDH5A1 LRRN3 TICAM2
ATP13A4 CCDC136 PSME3IP1 SLC39A1 TAPBP TIGD7 ARL6IP5 MIS18BP1 STAU1 CAT U2AF1 ALDH1A1 CEACAM19 TIMM23B RAD52 REEP5 PALLD ZNF768 NFKBIA YPEL1 SDR39U1 RWDD1 ENY2 MOCS2 MED10
SAMD11 TMEM70 CD46 TIGD4 RPS10 GLS2 DNTTIP2 TAX1BP1 SNTA1 DHX9 PGAP4 CHN1 HNRNPH2 ZMYM3 CSK ARFRP1 PGBD2 DDHD1 ANP32B PJA2 CHMP3 MAP4K4 NDUFB11 KIF5B TCEAL7
MOB1A RPL32 CD47 ATP5F1A H2AC21 PAXBP1 RPS27L PPP1R1B A2M SPARCL1 GDPD1 ZDHHC11 MEGF9 BSG RTF1 UFM1 FBXW4 REXO2 PRXL2B SAFB AUTS2 SOS2 TBKBP1 BCR RIMS3
PPIF DR1 DFFA DTNBP1 YWHAZ TCEAL2 RSRC2 LARP1B CRBN CAB39 FAM193B ARL13A COX7A2 PCDHGC4 RPS4X TTC14 RHD ARHGAP18 ASIC4 ZNF419 SPATA9 AMD1 ATP9A CANX ATP5MJ
UBR3 MRTFB GAB4 ANP32E GSTP1 IFRD1 SPATA31G1 MAT2A LAMP1 MBNL2 HSPB8 ST6GAL1 GANC NDE1 E7EQL1 LRRIQ1 DNAJC4 VPS52 ARTN CTR9 WDR1 UXT SHKBP1 NIPAL1 CELF4
TMT1A DRAP1 CCT5 SLC26A9 ATG4C KIAA0513 BRINP1 RPS16 WIZ CETN3 ARHGAP10 FAT4 COMP SIPA1L1 SPNS1 AK1 ITGA7 BRI3 TXNDC15 KPNA6 MRPL50 TGM7 NUP50 HCFC1R1 NUCKS1
EGR4 RBM17 PSTK BAP1 ATG4D SRP19 BTBD1 IQGAP3 C5orf24 HNRNPA3 SAFB2 CPAP SC5D PI4KA GPX3 UBE2C ZMAT2 APOL1 MMGT1 PKM PPT2 ACTR10 ADNP PRKCI CNOT7
TMED1 COPB1 TAF9 PEA15 SPRY2 EMC3 CERS6 UROS TMA7 UNC50 ZFAND4 PHF1 AFTPH MAP1LC3B2 CX3CR1 TRIR ECSIT TRIM2 TMX2 SF3B1 TMIE SYNE2 RAB3GAP2 RBFOX1 TRIM9
CORO2B DCAF6 EHD4 PRKCA LDLRAD4 PPM1K DDX55 KDM5C WIPF1 SSBP1 CRMP1 RAP1A AUP1 HNRNPA0 EIF4H DUSP22 CNBP TINF2 PYCR1 RNF207 C14orf132 PLOD1 CYTH2 GRAMD2A SF3B6
MRPL48 ARHGEF1 HSPA5 CYP51A1 GCA RICTOR SNRPA1 TMPRSS11A MROH2B SDCBP LIMS1 ELMOD2 TAMALIN UBA52 BHLHE40 GAR1 RPF1 SETD9 SNX22 PUF60 SPTAN1 PNO1 CYRIB DYNC2LI1 MLEC
EGR3 SEPTIN7 PGM2 APC2 LAP3 ESD CA2 CIT TMEM59L PYM1 GPR88 SERHL2 TMEM184C TMED2 SERPINB12 UHMK1 HMGN3 ATP6V0E1 DGUOK CARM1 RHOT1 PELP1 EIF2AK2 PSMB1 DRAM2
TTC23 MTDH TMEM134 PAPOLA DDX47 DRC2 SULT1C3 UQCRFS1 MYG1 ZNF462 PDCD6IP SEC24A DCTN5 METTL15 ARL1 ITM2B SRFBP1 MRPL35 PDE4B DPY19L4 FAHD2B MAT2B CSTF2 ATP6V0B RPLP0
ATP6AP1 RCC1L LAMTOR5 CHMP4B COPRS SDHAF4 SLF1 SPCS1 STK40 F8A1 SLC9A6 RABEPK GRIA2 RPL27A PRKAR2A PFN2 WSB2 LIPI DYNLL1 PSMD8 NDUFC1 GABARAPL2 ECPAS DENND10 SPAG9
CNIH2 TBC1D22B MPHOSPH10 FAU CRY2 RETREG1 TNS2 SLC11A2 SOD1 POGZ C1orf198 SRRT ARHGEF10L COG1 DTD2 NDUFB6 YTHDF2 PGK1 AKR1A1 SNAP25 SLAMF7 PITPNB MAP3K12 KLHL23 PDIA3
STX18 DYNC2I2 ZC3H7A EIF3I CRYL1 CD83 PPM1A AAMDC FGF1 TMEM117 CSF1R FKBP8 UROD TRAPPC4 FSTL1 CKAP4 ITGAV PADI1 SLC8A2 DHRS3 FADS2 STAB2 HSPA13 ATAT1 RHOA
HNRNPR SLC7A5 TMEM54 CBR1 DCTN3 SART1 PDCD4 UBE2G1 COX4I1 ARF4 RAB2B TMPRSS15 EDIL3 CLIP2 HNRNPDL ACADS TFDP2 SATB1 RNF130 CALM1 PSMA6 GGPS1 FOXG1 IGSF5 LMO3
SOX9 GTF2I MICOS13 ARHGEF12 SLC24A4 SRSF1 LGALS3BP EIF2AK4 SLC35B1 CADM1 HAMP FBRS UQCR11 ITPKB DDX5 IMP3 ARMCX6 TTBK1 TP53BP2 RBIS PSMF1 SGCE SRPK2 RGS5 MRPS18A
OTUD6B ARHGAP1 XDH TMEM131 LIME1 CDC40 DUOX2 CARMIL2 ARAP2 DOCK1 MEGF10 DYNC1I2 ZNF385A PLEKHB2 FABP5 TERT PON2 MMD PHGDH ANKRD2 SUN1 TCEAL9 RPL36AL SPATA20 FAM107A
UBR1 GNAI2 ZNF546 FCGRT FKBP4 CCT2 CLNK PRDM4 ATP5PB KHSRP WAC ZNF641 TAOK1 CDK18 ASTN1 ASRGL1 SLC3A2 SDF4 HTR2C NR2C2 COX5A TMEM59 SNRPG PSMB6 COX7B
VSNL1 ABHD17A HCLS1 APMAP THY1 COX7A1 PUS7 RNF11 SPG21 PSEN1 FLYWCH2 PITPNM1 PFDN5 MSANTD3-TMEFF1 VMP1 RRAGC FAM13B KDM1B CDC123 RIMS1 SLC25A5 TSPAN13 UBE2E3 CNDP1 MARCHF6
NOTCH3 SEC62 DNAJC24 LIN54 SSU72 PHACTR1 CYC1 TIMP3 UBL4A DEUP1 MATR3 CSRP2 LYSMD4 PHPT1 PDE2A UBC ACHE FAM171A1 CIC GTF2E2 RTN3 SLC7A11 MNT TTC3 RUFY3
UNC13A PLPPR1 PROSER2 MRPS34 DCBLD1 PDHA1 H3-5 ITGA9 SYNGR1 SPATS2L ITFG1 CALU CHPF LANCL1 HERC1 SH3GLB1 DUT TATDN1 STK32B IQCK BMERB1 XAGE2 GFER RPL35A SUN2
B3GNT1 AKIP1 KCTD1 SSB FBL CEBPD NDUFA11 CHD1L DNASE1 RPS18 EXD2 DGCR2 CDIPT RUNDC3A PPP2R2C ANKRD20A1 KAT6A TRIM51 SNX25 NSF GPR158 RFTN2 MIEN1 CERKL SIDT2
IMMP2L XPNPEP3 BLTP3B MACROD1 TYRO3 PRKAR1A ZNF236 SPOCK1 MRPS35 RPS3 SNX1 RAP1GDS1 MLC1 CCDC186 TMEM9B SLC25A36 XRCC5 SEPTIN9 FAM229B LRRK2 UBR7 KPNA3 SNRNP200 CIAPIN1 EIF4A1
TRUB1 SDHD ZNF595 SKP1 RANBP9 DPYSL2 EDF1 KIAA0232 CBX7 VKORC1 BAALC GCSH GTF2H5 MN1 HGSNAT ARFGAP1 NCKAP1 GOT2 ACTN1 RAB11FIP5 KATNIP PARK7 PCSK6 RGS7 CARMIL3
HOXC13 TEDC1 NRCAM SNRPF VAMP3 ASTE1 SCPEP1 HDHD5 C1QBP NBL1 NFATC4 ADD1 CLK1 HADHA AZIN1 MRPL52 TFF1 ATP6V1B2 HDLBP RAC1 TXNL4A PDZD9 MRPL20 CTBP2 SLIRP
PLD5 COX5B TRIM8 CDC42 SLC31A2 EPS15 AP2A1 SS18L2 OCSTAMP NBN ENC1 NDUFS4 SLC10A7 UBE4A RAD21 NDUFA8 PENK EIF3CL TRPT1 JPT1 KLHL2 FOXJ1 ABTB1 BRD3 ADGRB2
MOAP1 SLC39A6 ATP1A1-AS1 RHOC TMEM68 UQCRC1 CSMD3 INPP5F XPO7 DNAH6 MAP1S PRR14 LRRC58 TOMM20 CAMLG WTAP TMEM123 THAP7 DCP2 HGS ZC3H6 CSPG5 NACC2 DCXR RNF10
HUWE1 CEP57L1 SLBP WBP2 VAPB COMMD8 GSS AMPD2 CCNC TCEANC2 FAM216A PTPRF PPIG MED13 NGRN PLS3 SAPCD1 DMTN FSD1L OLIG2 PSD2 ZBTB4 ERV3-1 PIANP ONECUT2
NDFIP1 MAP3K11 KLK1 TRIM7 SLC9A7 CDAN1 HAGH RNF167 KIDINS220 ITPRIP IL17RE SANBR CHST15 MT-ND6 OAZ2 KIFC3 KLF14 COL28A1 STIP1 NCOA7 RAB3IL1 PCDHAC2 GDPD2 SLC35A2 UFD1
GPRC5B KDM3A DDX19B SLC6A17 POLR2B DLD VDAC2 RAB6A POM121 SNN NEDD1 ITGB7 PPP1R11 PRAM1 LCN2 NET1 SART3 ATIC ZBED10P BRD7 MBNL1 ADIPOR1 KGD4 TSLIG3A LENG1
UCMA PCSK1N UBE2E1 HSP90AA1 SNX5 PLEKHA7 ZNF704 SIX3 MNMIP1 BIRC2 MSMO1 MXI1 FANCL RMC1 SFPQ FAH S100A5 CHLSN GNPTAB SCO2 SUCLG1 KCNAB2 PCDH10 TACC1 FNBP4
ZNF365 INO80B NECAB3 PEBP1 SOCS3 NAA50 UBE3A TCF7L1 NDUFAF5 BCAN FRG1 MYDGF FXYD3 SMAP2 GRIN1 RAB6C GAB3 SEMA4C FTH1 MND1 GPX4 PKIA COCH ANKS1A ITGAE
DNAJA3 MGST3 CREBL2 LMNTD1 GATM SPARC ADCY2 POU6F2 PTGR1 CACYBP FSTL5 LUC7L2 NAAA JUNB NPDC1 TUBA4A GPBP1L1 DNAH3 STK39 RPS26 CMC2 DNAJC2 FLNB AARS1 PPP2CA
IRF2BPL YS003 MVP CSGALNACT1 SZRD1 OFD1 SPATA16 IFT80 ARHGEF2 GLDN PPP4R1 IGSF9 BIN1 NCLN PNISR PLPPR4 EVL SLC48A1 TIMM22 CBX1 DHFR PBX1 EHBP1 RRAGA UBE2L6
NDUFB8 TSC2 LRRC8D HEXIM1 PSRC1 PIGT FUBP1 ZNF816 MAN1A2 H2BC26 HPCAL4 ST8SIA6 HACD2 FAM184A ELP3 DGLUCY ARFGEF3 TCEAL3 MFN2 DPYSL3 H2BC21 CYB561D1 PLEKHJ1 SEC61G TRPV6
MAN1A1 FBXW8 ZSCAN29 PDYN TRAF4 CRAT GYG1 IFFO1 HIGD1A ZFP36L1 TBC1D9 RBM39 YTHDF1 R3HDM2 LRP4 LIPA EIF4G1 CD109 MTSS1 SF3B3 CCDC73 RBM25 GPR137B ABCA13 SPATA18
OSBPL1A CES2 NCOA4 PPIH UBN1 RABL3 FOS ITPK1 MYL12A UBE2D2 PHF24 STUM SPAG16 NUDT3 MMP24 CDHR3 LAS1L ZFAND3 PRSS23 PCDH11X AGL AATF CNST EFR3A MCTP1
PTP4A1 CKMT1B BMI1 WDR45 RHEB SEC14L5 TBC1D10A SPANXD RPS15A FDFT1 RETSAT TSSK3 H1-10 TMEM243 MAL CCAR1 LYRM1 GRHPR SASH3 BTG1 CLDN15 FKBP2 FUT7 SLC8B1 STMN2
CENPL RHCE PPP3CB NPLOC4 DNAH17 RPS4Y1 KIAA1958 VPS26A PRKCQ PITPNA MYO18B COX6A1 IER2 EEF1B2 CD99 HES1 OS9 EFNA1 ANKRD13C DENND5A BCAP31 CS GCC2 ITPR1 ALG5
MSN EAPP UBE3D SPPL2A HSBP1 CLCN3 BTN3A1 THAP4 NRK ABHD14B RETREG2 NDUFA1 CDC42SE2 TCF25 TOMM40 CHGA OGFR SCFD1 NDUFB3 ASNS FLNA AS3MT KRTAP4-2 TMEM63B TEX261
COL6A1 NOTCH4 PTPRN SPON2 TCEA1 NEDD8 HLA-DPB1 RABGAP1L EIF4G2 ABCD3 C3 JOSD1 FERD3L KPNA2 DYDC2 SLC25A4 PUM2 SLC24A3 KLHDC3 CRYM RPL14 TK1 SIRT3 CHRNB2 ZNF7
TAF7 NDRG1 LEPROT SCN10A NLRX1 EFS ACADVL DICER1 CHD6 SERPINE2 ALAD NDUFA2 CEBPB STAMBP KAT2A SLC4A1 TMEM230 SFT2D1 ICE1 APEH CTDSP1 B2M DSTN ATP5F1E CA11
POLR2F HSD17B4 ZMPSTE24 LMO4 FOXJ3 HAX1 TAB2 RALB CDK10 SLC2A1 SERP1 SYF2 RPL11 GTF2A2 HNRNPH3 GPR153 NFE2L2 NPY LVRN URM1 YY1AP1 DAW1 TPD52 ZNF680 PRELID1
RDX GORASP2 DHRS4 DGAT2L6 LGI1 DERL2 SH3RF2 PRRC2B PLAUR BOK CDC50A FAT1 ATP2A2 WLS CSTPP1 DUSP1 ACIN1 PLXNB3 FAM131B GRAMD2B CHMP2B PAFAH1B1 LRP11 ZNF624 DDB1
KCTD17 SCRG1 HELQ EZR GRM3 HDDC2 USP4 ULK4 HSPBP1 CAMK2G USP12 AHCY TALDO1 DHCR24 NELFB IFNGR2 ALDH7A1 RMDN3 TRAM1 KCNG4 KCTD13 ARFGAP3 FGF13 NFIC ZYX
HMGN1 CREB3 HNRNPF DIRC1 ZNF669 HEY1 ILRUN MBD3 RELA GNB5 ROMO1 C12orf76 GNA14 AK5 DMGDH CAPZA2 DDOST ACVR1B RTN4 SIK3 KDM4A RNF135 HS3ST2 NUCB2 GP1BB
TOMM70 KIAA0319L TMEM47 SKIC8 RBM5 TLE4 ARRDC1 DCAF7 MLH1 POLE3 RSL24D1 PGLS PPP4R3A MYL6 APOO TM9SF4 CYFIP2 RPS7 KCTD7 XKR8 METTL26 SPEN SLC71A2 PDXDC1 P4HTM
FRMD5 ZBED5 DOCK4 TBK1 SRPK3 SESN1 HTR6 ESCO2 BRWD3 SPTBN1 CYGB GFAP COX7A2L RPS29 KIF21A AZIN2 MAPK1 EIF1B DACH1 FBXO8 BMP6 SEC16B LTAP1 LZTR1 SLC7A1
CUTA PDCL3 SMARCA5 AIMP1 MRPL57 COX17 CYP46A1 PAN3 GNAL LSM7 RPL28 FAAP20 HAT1 EFCAB13 ZNF646 ARHGAP35 TM9SF3 MRPL28 ERP44 FBXW11 PIP4K2C FURIN TNPO2 RFX5 SH2B3
POLDIP3 TRAPPC3 BECN1 GPD1L BNIP3L SEMA3F TRIM44 CX3CL1 BRD8 ABHD12 CHRDL1 COL27A1 CDK5R2 SUPT16H NCAPG2 JUND ID1 SNX10 HSPA2 ATP13A1 THBS2 CCND2 APOD TNRC6A MAP1B
PP2D1 TBCB BEX3 PPP6R3 C15orf61 COQ8B SLC25A44 GPBP1 PRICKLE1 TEPSIN RNF5 LRR1 UBE2F CALM3 HLA-DMB DBNDD2 ZNG1F DALRD3 GAD2 OGT IRF2BP1 ABITRAM PEX5 SMARCC2 NDUFA13
EIF2B2 TSPAN7 NPEPPS CCDC85A TCP1 RIGI EMC2 ZNF146 DCK WIPI2 LARP6 ARL4D ELP1 FAM156A CDR2L ACYP2 MRPL33 WSB1 RPL17-C18orf32 GATAD2B C11orf58 NYAP2 PLCD1 BAG6 PFDN2
CAPN1 SLC44A3 PSAT1 GAK SNRNP70 GADD45A ASPH PDE8A RALBP1 SCG5 SLC30A9 RNF103 RAP2A JSRP1 COL24A1 PHB2 GCOM1 SBNO1 SUMO4 EEF2 TAP1 BEX1 GUCA2A GKAP1 HSP90B1
ADGRL1 RPS24 C14orf39 CHCHD3 INSM2 DCLK1 KIF1B ANKMY2 DENND4B PHKB BANF1 MARS1 B4GALT4 ZNRF4 EZH1 PRKACB CAMK2N1 NSA2 MIPOL1 MIMS2 SKA2 RANGAP1 YJU2B NDUFV2 HPS6
NIPAL3 CLEC4F ZNF354C NUDCD1 PACS1 BLOC1S1 CUX1 NCKIPSD TMEM214 KHDRBS2 EGFL8 PIK3R1 CD63 WNK2 BAZ1B USPL1 PLAAT3 SERPINI1 LMBRD1 SEC31A DYNC1I1 CHID1 POLR2G SURF1 TNFRSF12A
MAPK8IP3 SACK1B SEC11C SYBU ATXN1 JAK1 SNX27 LRSAM1 ATP13A3 ENOSF1 IFT81 HIP1R YEATS2 ATG2A TRAK2 SLITRK5 TJP2 DMRTB1 RAB5C SRSF2 TECPR1 MYLK PRCC APBB1 ATP5PO
PRKACA CDKN1A EPAS1 NRSN2 DEGS1 RPS13 GABRA5 PNRC2 LARP1 UBAP1 SDHB PIGO CCDC148 KAZN ATP5MG RPS17 SLC38A10 CSNK2B ZSCAN18 CDC16 C1orf56 STAT5B COASY SON CKAP5
USP47 SLC49A4 PRPF38A ADAR MAPKAPK2 WWP1 PSMC6 UQCR10 SREK1 ZNF607 CAPZB PRNP LUC7L3 KANSL1L NDUFA9 PIWIL4 GALC TMEM128 EVPL LZTS3 REEP1 RNH1 BBS1 GPI PAPSS1
